# Flexion contracture - wrist

Organism: Homo sapiens
Source: DisGeNET, all sources
Class: Acquired Abnormality

Score 0.1 to 0.3 (15):
CAPN3 COL6A1 FBN2 FLNA HSPG2 MMP2 MYH3 TBX15 PLA2G6 ADAMTSL2 PRG4 ERLIN2 IRF2BPL ESCO2 ANO5

UMLS: C0409345
